Organism: Homo sapiens
Source: Enrichr library Rummagene signatures
Set type: gene sets mined from supplementary tables of open-access papers
Resource: https://rummagene.com/

Labelled down (635):
ABCA1, IL6, OPLAH, TDRP, MERTK, CKS1B, ADM2, ARHGEF6, RGS20, CDCA7, FOXF1, CLDN11, TNFSF18, HELLS, HACD4, B3GALNT1, MMP9, SIX1, TMEM220, DBNDD2, RCOR2, PTCH1, ALDH1A3, BEX2, ADGRG6,
HIC1, TRIM47, OLFML3, HTRA3, TFAP4, CDC42EP4, PEAR1, FANCI, CENPU, KCNK2, DPYSL3, NCAPG, NOP53, ANP32B, PLEKHF1, IL34, FKBP5, PIK3C2B, CYTL1, TMCC3, SHMT2, UBE2L6, CEBPG, CDK1, SAMD9L,
RBP1, GSDMD, ARHGAP26, RMI2, TK1, PATZ1, SHCBP1, ADAMTS13, BDKRB1, OLFML2A, PTTG3P, PRDM16, HSPBAP1, EPSTI1, NR2F1, MFAP4, FAM161A, MME, GBP2, RAVER2, RBBP8, KIF4B, TRPV1, EGFR, MAD2L1,
HMGN2, CTH, CXCL12, DCHS1, HELZ2, TUBB2B, ZFP69, RUNX2, METTL4, ZMAT1, BST1, FAIM2, FANCD2, MOCOS, KNL1, MIS18BP1, SLC3A2, MAN1A1, TMEM119, DPY19L2P1, PABPC1L, BAHCC1, NAALAD2, FOXO3, STRA6,
DDR2, CDKN1C, ALDH1L2, PBK, CDC25B, CPXM1, TSKU, BCAM, SV2A, TRIM56, ZCCHC8, TRIP13, H1-0, COL15A1, CSGALNACT1, KLF3, FBXO4, RRM2, SYNE3, HYI, PARP12, ADAMTS6, DDIT4, TRIB3, ASPM,
MN1, KLHDC7B, SMAD1, HJURP, SLFN5, SPEF2, SHISA2, ZSCAN12, CASP4, SYNE2, SKA1, GBP3, LHX8, RELB, SLC25A37, GGT5, PLEKHA4, ST6GALNAC3, GTSE1, CENPK, CEMIP, THG1L, PIM1, APOLD1, ASS1,
ANLN, FES, MACROD1, CCDC191, CENPA, SLC12A7, FAR2, IFIT1, TNFRSF9, CPNE7, METTL18, IFIT2, TRIM14, ZIC2, FAM193B, PDGFD, FOXM1, ERAP1, QRICH2, CTSC, SAPCD2, KLHL23, MCM9, ZNF711, GAB4,
GSTM1, TM6SF1, CEP68, CASP5, PRKG1, PYGO1, AGPAT4, NRP2, GAL3ST4, ETS2, HMGA1, IFI44, SMPDL3A, ZNF354B, VWA1, GPSM2, FUT4, FGF2, CCNF, SLC8B1, PROSER1, LPAR1, TMPO, RPS17, PGGHG,
VEGFA, NBL1, LTB4R, TBX15, SERPINF1, CENPV, ESM1, CDCA2, TSLP, PHC1, COL5A3, SPIN4, SLC7A11, SOCS2, CEP70, PRIMPOL, BCL3, ROBO3, BIRC5, INHBE, WEE1, REL, ST6GAL2, LSAMP, SPON2,
SGO2, MATN2, GPC6, MSX1, PTGIS, PRDM8, IL1R1, PREX1, OGT, PPP1R14A, CENPF, SEPSECS, SSC4D, NINL, TRANK1, CBX2, PRC1, MTHFD2, TCEA1, EMILIN1, PSIP1, TAF1D, MICOS10-NBL1, TNNT1, SRGAP1,
GSAP, CACNA1H, S100A6, PKN3, MCM7, C1R, SLC26A1, CTSK, IFIT3, IL1B, PARP14, C3, DPY19L2P2, APOC1, NYNRIN, RFXAP, CCNB2, TMSB15A, NEK2, CYP2S1, JMJD7-PLA2G4B, CDKN1B, KIF18A, WDR27, CYB5R5,
SHOX2, IQCC, SLC6A9, DIO2, RBL1, TNFRSF1B, PARP9, GBGT1, CXCL2, MMP1, FANCE, KIF4A, SHF, DEPDC1, SPTLC3, GBP1, SLC68A1, STOM, CTSS, NSD2, DTX3L, PTTG2, RNF207, INSR, HMMR,
ARHGEF2, DUS3L, MDM4, LRIG1, NR1H3, KLF4, NTN1, PBX1, RAB39B, TAMALIN, PTTG1, ENKD1, SLC25A40, SULT1C4, ADAMTS10, SLC7A2, PRDM5, CENPE, CEP162, FANCL, ODC1, CCN4, TCF21, MAMDC4, NFKBIA,
RPL39L, TOM1L1, ZDHHC11B, UBE2C, LRRC49, BEX1, PODN, LTBP4, CCL2, FSBP, PARP10, TNC, NUSAP1, TNFAIP6, PHYHD1, FBLL1, PPARG, PIMREG, FAM111A, BDKRB2, IRF1, LIMD2, ARHGAP28, PTGDS, SKA3,
ADCY3, ZBED3, PLK4, TNFAIP3, HHIPL1, CDCA8, USP1, FAM167A, NHLRC3, CASD1, METRNL, KCNT2, ACTG2, ENOX1, PSPH, KLHL5, TIFA, ACSS3, HEY1, SELENBP1, RPS6KA2, LCORL, NGF, MID1IP1, LMNB1,
PTGS1, TRAF5, IRF2, HMGB1, IFITM1, PELI1, BRCA1, ASF1B, ECHDC2, ZNF362, PIEZO2, ZNF853, CLGN, CBS, PLA2G4B, FRRS1L, B3GNT5, SLC7A1, MATN3, HMGB2, TMEM200B, CDKN2C, GLI3, ZNF239, CFI,
NFATC4, MEIS2, SLC25A15, GPC2, MYRF, GAS2L3, BUB1, TNFSF15, HHEX, CIT, CHAF1B, LONRF1, BCL7A, MTUS1, RSL24D1, CA11, TOP2A, ASNS, SENP7, CXCL1, CTHRC1, IQGAP3, KIF11, BUB1B, ADGRG1,
SH2D3C, GPRC5B, FAM241A, IFI35, EIF4EBP1, VANGL2, SLC16A7, DLGAP5, ZNF608, HAUS4, AURKB, SOCS1, DPY19L2, DHRS3, EVC2, TFPI, KSR1, ZMIZ1, PLSCR1, CCNA2, CYP1B1, EXOSC8, CPS1, CHAC1, LGR4,
GSTM5, LIF, SEMA3D, EXOC6, MTSS1, KIF2C, NUF2, SDK1, PTX3, RARRES1, CIP2A, SLC7A5, TRIM59, FOXP1, ZNF518A, NMI, H1-10, EFNB3, PCLAF, CENPH, WDSUB1, LRRC75B, APLF, KIF14, P2RX4,
N4BP2, SMC4, ZNF397, TMEM200C, ZDHHC11, PCK2, LRRC17, IL6ST, CXCL5, PGAP1, KITLG, ARHGAP11A, SOD2, AFDN, MKI67, APOL6, TPX2, TNS2, LYPD1, PHLDA1, PTGES, FIBIN, FNDC5, ZC3HAV1, ISLR,
KIF20A, CPT1B, PCDH18, CD302, DENND2A, GDF5, RGS17, POU6F1, LAMA2, INSYN2B, KDM2B, HES6, ALOX5AP, ABRAXAS1, GTPBP2, GPCPD1, NDC80, SLC1A4, TLR2, EBF4, AARS1, MMP19, CASP1, ATP2B1, NAIP,
PDGFRB, RAB38, SOD3, BLTP3A, MDK, BMF, SULT1C3, AKNA, EZH2, RUFY3, AMT, PALM3, SNTB1, AHRR, TOX, TAPBPL, SPAG5, CDCA5, SLC25A29, COL16A1, SOX11, VIT, CRACD, MYBL2, GRK5,
PLK1, TTYH2, KIF18B, RARB, SLC4A5, CXCL6, SECTM1, EPB41L4B, WARS1, OBSCN, ICAM1, CKAP2L, BCL2L11, C1S, TRPV2, MAB21L2, PSME1, DEK, CXCL3, NHSL2, SCRG1, GDF15, CNTLN, DBF4, GPX7,
PCBP3, KBTBD11, CDC20, MOXD1, MTHFD2L, RAB3IL1, SACK1D, PDE4D, FBLN1, IFIT1B, FMNL1, CEP55, DDIT3, TACC3, KIF20B, ADA, SWT1, TNFAIP8, PRR11, DDX60, SLC7A14, MBTD1, TNFAIP2, CEP95, ITGA8,
KIAA1614, GAB2, IFITM3, CNTRL, GNG11, TRIM45, CSDC2, AHR, PRRT2, PSAT1, PHGDH, UNC5B, DDIT4L, METAP1D, KDM7A, TTK, PTBP2, NIBAN1, CBLN3, PAQR6, PHLPP1, PLAG1, ADCY4, COL5A2, UBA7,
NFIL3, PKDCC, FRZB, KIF15, HMOX1, OIP5, CDH6, AEBP1, VAMP5, NEMP2

Gene list: PMC4686761-ncomms10068-s3.xlsx-S2G-MSC Down specific-Supplementary Data 2G - Expression Of Down-Regulated Genes 2 Fold Change Specifically In MSC PTEN- - Vs MSC PTEN
Study: PMC4686761
